GO term: anterior/posterior axis specification
Species: Bos taurus
Database: Gene Ontology annotations
Description: The establishment, maintenance and elaboration of the anterior/posterior axis. The anterior-posterior axis is defined by a line that runs from the head or mouth of an organism to the tail or opposite end of the organism.
Identifier: GO:0009948
Parent terms: is a axis specification; part of anterior/posterior pattern specification
Child terms with annotated genes: oocyte anterior/posterior axis specification (6); anterior/posterior axis specification, embryo (11); polarity specification of anterior/posterior axis (1); somite rostral/caudal axis specification (2); primitive streak formation (2)
Aspect: biological process
Evidence codes: IBA biological aspect of ancestor; IEA electronic annotation

Genes annotated directly (1):
- SIX2 (SIX homeobox 2): involved in, IEA

Genes annotated directly: involved in, IBA (5):
- KRIT1 (KRIT1 ankyrin repeat containing)
- CER1 (cerberus 1, DAN family BMP antagonist)
- CDX4 (caudal type homeobox 4)
- CDX2 (caudal type homeobox 2)
- LEFTY1 (left-right determination factor 1)

Further genes annotated to more specific terms (16):
- MESP1 (mesoderm posterior bHLH transcription factor 1)
- TDRD6 (tudor domain containing 6)
- TDRD7 (tudor domain containing 7)
- TDRD1 (tudor domain containing 1)
- OTX2 (orthodenticle homeobox 2)
- SHH (sonic hedgehog signaling molecule)
- WNT5A (Wnt family member 5A)
- TASOR (transcription activation suppressor)
- TIFAB (TIFA inhibitor)
- PRICKLE1 (prickle planar cell polarity protein 1)
- TDRKH (tudor and KH domain containing)
- TDRD5 (tudor domain containing 5)
- FZD5 (frizzled class receptor 5)
- PLD6 (phospholipase D family member 6)
- NEUROG1 (neurogenin 1)
- MESP2 (mesoderm posterior bHLH transcription factor 2)
